Golgins (GOLG)
Drosophila melanogaster, FlyBase gene groups

Identifier: FBgg0000080
Parent terms: subgroup of Coiled-coil homodimeric tethering factors (TETH-CCH)

Members (12):
- CG5447 (uncharacterized protein)
- CG9356 (uncharacterized protein)
- GCC185 (GRIP and coiled-coil domain containing 185 kDa)
- GCC88 (GRIP and coiled-coil domain containing 88 kDa)
- GM130 (Golgi matrix protein 130 kD)
- Gmap (Golgi microtubule-associated protein)
- Golgin104 (Golgin 104)
- Golgin245 (Golgin-245)
- Golgin84 (Golgin-84)
- Golgin97 (Golgin 97)
- lva (lava lamp)
- Tmf (TATA element modulatory factor)
